# abnormal lymphocyte morphology

Organism: Rattus norvegicus
Source: Rat Genome Database, Mammalian Phenotype annotations

any structural anomaly of the cells involved in adaptive immune reactions of the body in most inflammatory and autoimmune diseases, including B cells, T cells and natural killer cells

Genes whose perturbation gives this phenotype (1):
- Fh (fumarate hydratase): PMID:27556703

Further genes annotated to more specific terms (17):
- Rag1 (recombination activating 1)
- Rag2 (recombination activating 2)
- Atm (ATM serine/threonine kinase)
- Ahr (aryl hydrocarbon receptor)
- Cd247 (Cd247 molecule)
- P2ry2 (purinergic receptor P2Y2)
- Dpp4 (dipeptidylpeptidase 4)
- Il2rg (interleukin 2 receptor subunit gamma)
- Lrrk2 (leucine-rich repeat kinase 2)
- Ighm
- Il15 (interleukin 15)
- Aire (autoimmune regulator)
- Pon1 (paraoxonase 1)
- Lep (leptin)
- Sh2b3 (SH2B adaptor protein 3)
- Cftr (CF transmembrane conductance regulator)
- Ptprk (protein tyrosine phosphatase, receptor type, K)

Identifier: MP:0002619
Synonyms: lymphocyte structural abnormalities
Parent terms: is a abnormal mononuclear cell morphology
Child terms with annotated genes: abnormal lymphocyte cell number (17); abnormal lymphopoiesis (4); abnormal B cell morphology (7); abnormal NK cell morphology (6); abnormal T cell morphology (10)
